# Bannayan-Riley-Ruvalcaba Syndrome

Organism: Homo sapiens
Source: Enrichr library DisGeNET
Set type: genes associated with a disease
Resource: https://www.disgenet.org

Genes (9):
BMPR1A, FGFR2, PIK3CA, PIK3CB, PIK3CD, PIK3CG, PTEN, STK11, TSC1
